# GOBP_ESTABLISHMENT_OF_BLOOD_RETINAL_BARRIER

Organism: Mus musculus
Source: MSigDB 2026.2.Mm, GO biological process

establishment of blood-retinal barrier

Members (5):
- Ndp (Norrie disease (pseudoglioma) (human))
- Lrp5 (low density lipoprotein receptor-related protein 5)
- Ctnnb1 (catenin beta 1)
- Cldn5 (claudin 5)
- Lrp6 (low density lipoprotein receptor-related protein 6)

Exact source: GO:1990963
